# pancreas morphogenesis

Organism: Danio rerio
Source: ZFIN single-gene phenotypes, by affected structure or process
Aspect: biological process

Morphogenesis of the pancreas. Morphogenesis is the process in which anatomical structures are generated and organized.

Genes whose perturbation gives this phenotype (5):
- nr5a2 (nuclear receptor subfamily 5, group A, member 2): (process quality) nr5a2<oz3/oz3> ZDB-PUB-160731-1; (process quality) nr5a2<oz3/+> ZDB-PUB-160731-1
- rpl6 (ribosomal protein L6): (disrupted) rpl6<hi3655bTg/hi3655bTg>; jh1Tg; jh2Tg ZDB-PUB-130702-2
- lama1 (laminin subunit alpha 1): (disrupted) jh1Tg + MO2-lama1 ZDB-PUB-210207-6
- dre-mir-462 (microRNA 462): (disrupted) AB + MO1-dre-mir-462 ZDB-PUB-200403-150
- rpl23a (ribosomal protein L23a): (disrupted) rpl23a<hi2582Tg/hi2582Tg>; jh1Tg; jh2Tg ZDB-PUB-130702-2

Identifier: GO:0061113
Parent terms: is a animal organ morphogenesis; part of pancreas development
